# N-acetylglucosamine metabolic process

Organism: Dictyostelium discoideum
Source: Gene Ontology annotations
Aspect: biological process
Evidence codes: IBA biological aspect of ancestor; IEA electronic annotation

The chemical reactions and pathways involving N-acetylglucosamine. The D isomer is a common structural unit of glycoproteins in plants, bacteria and animals; it is often the terminal sugar of an oligosaccharide group of a glycoprotein.

Genes annotated directly (2):
- gnpda1 (glucosamine-6-phosphate deaminase): involved in, IEA
- nagB1 (PIG-L family protein): involved in, IEA

Genes annotated directly: involved in, IBA (5):
- DDB_G0289045 (hypothetical protein)
- gnt5 (hypothetical protein)
- gnt6 (hypothetical protein)
- gnt7 (hypothetical protein)
- gnt8 (hypothetical protein)

Identifier: GO:0006044
Synonyms: N-acetylglucosamine metabolism
Parent terms: is a amino sugar metabolic process
Child terms with annotated genes: N-acetylglucosamine catabolic process (1)
